microRNA family: miR-487-3p
Species: Homo sapiens
Database: TargetScan Human 7.2
Method: predicted from conserved seed matches in 3' UTRs; 8mer sites are usually the strongest, then 7mer-m8 and 7mer-A1

Predicted targets whose best site is 7mer-m8 (10):
- KAT6B (lysine acetyltransferase 6B)
- WWC2 (WW and C2 domain containing 2)
- PCF11 (PCF11 cleavage and polyadenylation factor subunit)
- IRS1 (insulin receptor substrate 1)
- ENSG00000263020
- EFHD2 (EF-hand domain family member D2)
- PLXNB2 (plexin B2)
- LRP6 (LDL receptor related protein 6)
- ITGA6 (integrin subunit alpha 6)
- HERPUD1 (homocysteine inducible ER protein with ubiquitin like domain 1)

Predicted targets whose best site is 8mer (6):
- GLCCI1 (glucocorticoid induced 1)
- PAK5 (p21 (RAC1) activated kinase 5)
- NSMF (NMDA receptor synaptonuclear signaling and neuronal migration factor)
- NRARP (NOTCH regulated ankyrin repeat protein)
- SSBP3 (single stranded DNA binding protein 3)
- ZMYND8 (zinc finger MYND-type containing 8)
